# MP:0010144 abnormal tumor vascularization

Organism: Mus musculus
Source: Enrichr library MGI Mammalian Phenotype 2017
Set type: genes associated with a phenotype

Genes (19):
- Adamts12 (ADAM metallopeptidase with thrombospondin type 1 motif 12)
- Aggf1 (angiogenic factor with G patch and FHA domains 1)
- Anxa1 (annexin A1)
- Arhgef4 (Rho guanine nucleotide exchange factor 4)
- Cav2 (caveolin 2)
- Cd82 (CD82 antigen)
- Dock4 (dedicator of cytokinesis 4)
- Fkbpl (FK506 binding protein-like)
- Gpr4 (G protein-coupled receptor 4)
- H2ax (H2A.X variant histone)
- Idh2 (isocitrate dehydrogenase 2 (NADP+), mitochondrial)
- Ifngr1 (interferon gamma receptor 1)
- Il12rb2 (interleukin 12 receptor, beta 2)
- Il1a (interleukin 1 alpha)
- Il1b (interleukin 1 beta)
- Pld1 (phospholipase D1)
- Rhoj (ras homolog family member J)
- Rras (RAS oncogene related)
- S1pr2 (sphingosine-1-phosphate receptor 2)
